Organism: Rattus norvegicus
Source: Alliance of Genome Resources disease annotations
Evidence codes: IEA electronic annotation

Associated genes (1):
- Atf6 (activating transcription factor 6): implicated via orthology, IEA based on ATF6 (Hsa), Atf6 (Mmu)

Disease: achromatopsia 7
An achromatopsia that has material basis in homozygous or compound heterozygous mutation in the ATF6 gene on chromosome 1q23.
Identifier: DOID:0110009
Synonyms: ACHM7; ATF6-related condition; ATF6-RELATED DISORDERS
Parent terms: is a autosomal recessive disease; is a achromatopsia
